# Abnormal Alveolar Lamellar Body Morphology MP:0010813

Organism: Mus musculus
Source: Enrichr library MGI Mammalian Phenotype Level 4 2024
Set type: genes associated with a phenotype
Resource: http://www.informatics.jax.org/

Genes (9):
Epas1, Lamp3, Mcrip1, Hspa5, Abca3, Wfdc2, Atg101, Npc1, Emb
